Organism: Rattus norvegicus
Source: Alliance of Genome Resources disease annotations
Evidence codes: IEA electronic annotation

Associated genes (1):
- Ltc4s (leukotriene C4 synthase): implicated via orthology, IEA based on LTC4S (Hsa)

Disease: aspirin allergy
A drug allergy that has allergic trigger acetylsalicylic acid.
Identifier: DOID:0040002
Synonyms: acetylsalicylic acid allergy; ASA allergy
Parent terms: is a drug allergy
